# abnormal protein targeting to vacuole

Organism: Schizosaccharomyces pombe
Source: PomBase single-locus phenotype annotations

A transport phenotype observed in the vegetative growth phase of the life cycle in which protein targeting to the vacuole is abnormal.

Genes whose perturbation gives this phenotype (6):
- ark1 (aurora kinase): ark1-T8 (unknown, Not assayed or wild type, microscopy) PMID:25356547; ark1-T11 (unknown, Not assayed or wild type, microscopy) PMID:25356547
- clp1 (Cdc14 family protein phosphatase Clp1): clp1delta (deletion, microscopy) PMID:25356547
- pik3 (phosphatidylinositol 3-kinase Pik3): pik3delta (deletion, microscopy) PMID:19669754
- plo1 (Polo kinase Plo1): plo1-ts35 (unknown, Not assayed or wild type, microscopy) PMID:25356547
- sst4 (ESCRT 0 complex subunit sst4): sst4delta (deletion, microscopy) PMID:21504829
- ypt7 (GTPase Ypt7): ypt7delta (deletion, microscopy) PMID:15300681

Further genes annotated to more specific terms (4):
gga22, SPOM_SPBC1709.03, vps33, vps901

Identifier: FYPO:0000676
Synonyms: abnormal protein targeting to vacuole during vegetative growth; abnormal vacuolar protein sorting
Parent terms: is a abnormal vacuolar transport during vegetative growth; is a abnormal protein targeting during vegetative growth
Child terms with annotated genes: abnormal protein targeting via MVB pathway (1); decreased protein targeting to vacuole, with protein secreted (3)
